Organism: Homo sapiens
Source: miEAA, miRWalk GO mature

microRNAs (17):
- hsa-let-7b-5p
- hsa-miR-124-3p
- hsa-miR-153-3p
- hsa-miR-155-5p
- hsa-miR-16-5p
- hsa-miR-184
- hsa-miR-205-5p
- hsa-miR-26b-5p
- hsa-miR-27b-3p
- hsa-miR-31-5p
- hsa-miR-326
- hsa-miR-328-3p
- hsa-miR-335-5p
- hsa-miR-423-5p
- hsa-miR-671-5p
- hsa-miR-7-5p
- hsa-miR-877-3p

microRNA set: GO0010642 negative regulation of platelet derived growth factor receptor signaling pathway
